Organism: Homo sapiens
Source: ChEA3 tissue library, retina
Content: genes co-expressed with the factor in samples of this tissue

Co-expressed genes (300):
VEGFC TGFB1I1 FAM114A1 GBP3 SEC24D CAV1 ZCCHC24 SIX1 EHD2 DAB2 GREM1 AHRR AK5 CAVIN1 TICAM2 ARSJ FAM20C ANTXR2 EMP3 SRPX2 PARVA TWIST2 CDC42EP3 STK17B LPAR1
CLMP TPM4 LGALS1 ECM1 KLHL5 PRR16 RP11-686D22.3 RUNX2 G6PD POGLUT3 CSPG4 TPM2 PDCD1LG2 LMO7 AXL NEXN UCN2 ANO10 GBP1 TAX1BP3 LMNA CKAP4 PDLIM7 GAS6 HTATSF1P2
ITGB1 IKBKE SOCS1 SRPX CSF1 CD44 ATP10A EIF2AK4 RSU1 CALHM2 GLIS1 PHLDA2 CAPN2 DCBLD1 SH3RF3 SYNC CCDC71L DOK1 GLIPR1 MYOF CDK2AP1 TNFRSF10D SIX4 MSRB3 MXRA8
UGDH FHL3 C12orf75 QSOX1 RHBDF1 BAG3 IFNWP19 CASP1 SH3BP4 CDC42EP5 OLFML2A GLT8D2 ILK TRBV12-4 CDH13 RIN1 WNT5A GNAI2 CBLN3 PLAT EVA1B CREB3L2 RRBP1 VCL VAMP5
FRMD6 CBR3 RARG UBA7 SFRP1 ZNF703 CCBE1 TRAM2 MYLK STK17A PML TWIST1 INHBA KCNK2 ALCAM TLN1 LAMC1 MMP2 GPX8 ZYX FOXC2 TRIM8 TWSG1 RP11-989E6.13 TMEM171
GJD3 GPR176 RP11-550F7.1 DRAP1 FHOD1 PDLIM1 COL12A1 COL5A2 SH3RF1 NT5E SPMAP2L NMI NRP1 HIC1 FAP TMEM256-PLSCR3 TNC TAGLN2 FOXD1 PLIN3 RAB7B LRRC17 ARHGAP18 CKLF-CMTM1 CITED2
PCDHGA11 RPS6KA2 RP11-686D22.7 GALNT2 FKBP9 FST ADAMTSL1 ANXA2 PXDN TNS2 NIBAN2 LPCAT2 KDELR3 MRC2 BNC2 TEAD3 PAPSS2 NR2F2 FLOT1 ITGA5 PRSS23 VIM ELK3 DSEL FN1
MOXD1 ALG1L6P TNFRSF1A SPOCD1 FTH1P15 AC098614.2 SH3BGRL3 TMEM263 RASA3 IKBIP KCNIP3 MSN TRHDE FOSL1 WNT5B S100A16 TOR4A BAX PMS2P10 FHL2 LIMS1 ANGPT1 CFL1 ACTR3 AC234582.2
HTR7P1 IQCJ-SCHIP1 CTXN1 TRIOBP NHERF2 RGS4 TP53 PCED1B RP13-128O4.3 PYROXD2 NACC1 BANK1 CFAP45 DAMA-236L13.20 FSCN1 RP11-761N21.2 AC093616.4 STARD5 CSPG4P13 CCDC190 HEXIM1 ACTB CPED1 SPOCK1 NAT1
STC2 STEAP3 PSMD4P1 FAM86DP ERLIN1 FAH DYSF REXO2 ACTN1 CCDC85B DSTN MLPH S100A3 KCTD10 SERPINH1 MYL9 SYNJ2 RAB13 ETHE1 ITGA2 WDR1 RAB43 RHOA FXYD5 NR0B1
ARHGDIA ABC13-48559800H2.1 ADAMTS12 LIMA1 MAP7D3 ATP8B1 SELPLG IGFBP6 FLNA MSMP CLIC4 VCAN LTBP1 FCRLB RRAS ISG15 CSRP1 SDC3 C11orf68 WNK4 HRH1 ADAM9 DLC1 CD151 RAB43P1
CALU DEGS1 GGN CNN2 REEP3 CYP2F2P ITGB5 DENND10P1 ACTR2 PALM2AKAP2 EDEM1 NRGN AVEN ULBP2 TMOD3 ATP10D NQO1 F3 CHPF2 ACTN4 MBNL1 CNN2P9 ARPC2 FAS MEMO1P1

Transcription factor: CREB3L1 (cAMP responsive element binding protein 3 like 1)
